# hsa-miR-1206

Organism: Homo sapiens
Source: Harmonizome dataset TargetScan Predicted Conserved microRNA Targets
Set type: microRNA
Association: target gene-microRNA associations predicted using conserved miRNA seed sequences
Measurement: association by computational motif search

microRNA 1206. microRNAs (miRNAs) are short (20-24 nt) non-coding RNAs that are involved in post-transcriptional regulation of gene expression in multicellular organisms by affecting both the stability and translation of mRNAs. miRNAs are transcribed by RNA polymerase II as part of capped and polyadenylated primary transcripts (pri-miRNAs) that can be either protein-coding or non-coding. The primary transcript is cleaved by the Drosha ribonuclease III enzyme to produce an approximately 70-nt stem-loop precursor miRNA (pre-miRNA), which is further cleaved by the cytoplasmic Dicer ribonuclease to generate the mature miRNA and antisense miRNA star (miRNA*) products. The mature miRNA is incorporated into a RNA-induced silencing complex (RISC), which recognizes target mRNAs through imperfect base pairing with the miRNA and most commonly results in translational inhibition or destabilization of the target mRNA. The RefSeq represents the predicted microRNA stem-loop. [provided by RefSeq, Sep 2009] (NCBI Entrez Gene Database, 100302170)

Genes (212):
ARL5B, CEMIP, CPXCR1, CEP135, TRIP11, C1orf185, PPARGC1A, ATXN7, EBF3, LRRC31, USPL1, KLHL2, ATP2A2, SERTAD4, PIK3CA, KCNB2, PTGES3, RMDN2, RICTOR, RREB1, KCNJ2, TSC22D2, SEC23A, KCNE3, HTR4,
KCND2, ZNF207, ATXN2, ZC3H6, RHOQ, SLC24A2, PEAR1, CAMKK2, PRKAG2, RAG2, SEMA3A, GJC1, ADAMTS19, THSD7B, FUT8, DCAF10, HIVEP1, KCNK15, KCNAB3, KRAS, EIF3A, SOX6, CRISPLD2, REV1, FGF18,
RAB39B, BRINP3, SAR1A, FSTL5, APCDD1, WDR41, LRP1B, KCNQ5, YWHAZ, SPOPL, ZNF805, UBR3, ZNF292, CHST11, ICMT, ZDHHC8, DNAJC5, ALX4, PPP2CA, KMT5A, TRARG1, CSNK1A1, TAOK1, ALCAM, TNRC6B,
MAPK14, RALGPS2, C5orf24, MFSD8, CPEB2, ARPC1B, KLF4, C2CD2, GLRX2, NUP98, DGKI, ORMDL2, LELP1, PDE7B, HOXB3, RBMS3, STIMATE, FOXP2, SIPA1L2, GLYR1, NIPSNAP1, ROBO2, LSAMP, TRPM7, SSTR1,
CDH11, UBE3A, SMARCAD1, TCOF1, NOVA1, KHDRBS3, ZFTA, SPIRE1, NDNF, MLANA, FIGN, RPS6KA3, DENND1B, KCNB1, CSMD1, SPAG9, DGAT1, HIRA, ZNF793, LMO4, DIP2C, HOXA3, TIAL1, MIA3, TGFBR1,
ZFPM2, GRIK2, FZD3, ACOX1, FBXW2, KLF12, CPSF6, CITED2, BAHCC1, QKI, OTP, PPP3CA, UBAP2L, PHF21B, GNAI3, SHISA6, SMAD7, CMKLR1, EGR1, CELSR2, FAM110B, SEPSECS, NRP1, CREBL2, OSBPL9,
ATP6AP1, ANXA2, TMEM237, CTTNBP2NL, MEF2A, TAF5L, FRMPD4, PBX1, LSM11, LEMD3, APC, AGGF1, MITF, ZFHX3, PRTG, GNAZ, PCNX1, SP2, ANKRD12, LINC03122, PRRC1, RIMKLB, CSRNP3, ZBTB11, NUCKS1,
AMOT, TOR1AIP2, ARK2C, AZI2, KITLG, CTBP2, CYB5D1, AHR, GPR173, TNRC6C, SPRY3, ANKFY1, RAB8B, ZFHX4, IRS1, ELAVL1, STK4, IGF1R, NFAT5, MCTS1, ACVR1C, TP53INP1, USP47, DDX3X, LIN54,
RBSN, PEAK1, PHF14, MAPK1, KPNA4, AMER1, TSHZ2, WWC2, KIAA1549L, HAPLN1, BACH2, ARHGAP5

Link: http://www.targetscan.org/cgi-bin/targetscan/vert_70/targetscan.cgi?mirg=hsa-miR-1206
